Disease: 46,XY sex reversal 1
Species: Homo sapiens
Database: Rat Genome Database disease ontology annotations
Description: A 46 XY sex reversal characterized by an XY karyotype, phenotypically female genitalia and failure to develop secondary sexual characteristics at puberty including menstruation that has material basis in hemizygous mutation in SRY on chromosome Yp11.2.
Identifier: DOID:0111778
Synonyms: 46,XY gonadal dysgenesis, complete, SRY-related; 46,XY sex reversal, SRY-related; Gonadal Dysgenesis, Xy Female Type; SRXY1
Parent terms: is a Y-linked monogenic disease; is a 46,XY complete gonadal dysgenesis; is a Ovotesticular Disorders of Sex Development
Evidence codes: IAGP association of genotype and phenotype

Genes annotated directly (1):
- SRY (sex determining region Y): IAGP from ClinVar; IAGP from OMIM; IAGP from ClinVar PMID:10670762; 11 more
